Caulobacter sp. K31: curated Gene Ontology annotations
Source: UniProt-GOA
Evidence codes: IDA direct assay; ISS sequence or structural similarity

carbohydrate catabolic process (biological process, GO:0016052)
- Caul_1427 (D-mannonate dehydratase Caul1427): involved in, IDA PMID:24697546
- Caul_1835 (D-mannonate dehydratase Caul1835): involved in, IDA PMID:24697546

magnesium ion binding (molecular function, GO:0000287)
- Caul_1427: enables, IDA PMID:24697546
- Caul_1835: enables, IDA PMID:24697546

mannonate dehydratase activity (molecular function, GO:0008927)
- Caul_1427: enables, IDA PMID:24697546
- Caul_1835: enables, IDA PMID:24697546

protein homodimerization activity (molecular function, GO:0042803)
- hemF (Oxygen-dependent coproporphyrinogen-III oxidase): enables, ISS
